Organism: Homo sapiens
Source: Enrichr library Orphanet Augmented 2021
Set type: genes associated with a disease
Resource: http://www.orphadata.org/

Genes (101):
- ALG11 (ALG11 alpha-1,2-mannosyltransferase)
- ATP13A3 (ATPase 13A3)
- CANX (calnexin)
- CLCC1 (chloride channel CLIC like 1)
- CLN5 (CLN5 lysosomal BMP synthase)
- COPB2 (coat protein complex I subunit beta 2)
- CPSF2 (cleavage and polyadenylation specific factor 2)
- DBT (dihydrolipoamide branched chain transacylase E2)
- DCAF10 (DDB1 and CUL4 associated factor 10)
- DNAJC10 (DnaJ heat shock protein family (Hsp40) member C10)
- DNAJC3 (DnaJ heat shock protein family (Hsp40) member C3)
- DPY19L4 (dpy-19 like 4)
- EDEM3 (ER degradation enhancing alpha-mannosidase like protein 3)
- ERGIC2 (ERGIC and golgi 2)
- FBXL4 (F-box and leucine rich repeat protein 4)
- FBXO22 (F-box protein 22)
- FNDC3A (fibronectin type III domain containing 3A)
- GALK2 (galactokinase 2)
- GDAP2 (ganglioside induced differentiation associated protein 2)
- GFM1 (G elongation factor mitochondrial 1)
- GFPT1 (glutamine--fructose-6-phosphate transaminase 1)
- GK5 (glycerol kinase 5)
- GPATCH2 (G-patch domain containing 2)
- GTPBP10 (GTP binding protein 10)
- HEATR5A (HEAT repeat containing 5A)
- HERC4 (HECT and RLD domain containing E3 ubiquitin protein ligase 4)
- IBTK (inhibitor of Bruton tyrosine kinase)
- INTS6 (integrator complex subunit 6)
- LARP4 (La ribonucleoprotein 4)
- LCLAT1 (lysocardiolipin acyltransferase 1)
- LIN7C (lin-7 cell polarity scaffold C)
- LMAN1 (lectin, mannose binding 1)
- LRRC58 (leucine rich repeat containing 58)
- MAGT1 (magnesium transporter 1)
- METTL15 (methyltransferase 15, mitochondrial 12S rRNA N4-cytidine)
- MFN1 (mitofusin 1)
- MIA3 (MIA SH3 domain ER export factor 3)
- MIGA1 (mitoguardin 1)
- MKLN1 (muskelin 1)
- MON2 (MON2 regulator of endosome-to-Golgi trafficking)
- MTDH (metadherin)
- ODR4 (odr-4 GPCR localization factor homolog)
- PDE12 (phosphodiesterase 12)
- PEX13 (peroxisomal biogenesis factor 13)
- PGM3 (phosphoglucomutase 3)
- PIGN (phosphatidylinositol glycan anchor biosynthesis class N)
- POLK (DNA polymerase kappa)
- PRRC1 (proline rich coiled-coil 1)
- PUS7L (pseudouridine synthase 7 like)
- REEP3 (receptor accessory protein 3)
- RO60 (Ro60, Y RNA binding protein)
- RSPRY1 (ring finger and SPRY domain containing 1)
- SAR1B (secretion associated Ras related GTPase 1B)
- SCAF11 (SR-related CTD associated factor 11)
- SEC22A (SEC22 homolog A, vesicle trafficking protein)
- SEC23IP (SEC23 interacting protein)
- SEL1L (SEL1L adaptor subunit of SYVN1 ubiquitin ligase)
- SFT2D2 (SFT2 domain containing 2)
- SLC25A16 (solute carrier family 25 member 16)
- SLC30A5 (solute carrier family 30 member 5)
- SLC30A6 (solute carrier family 30 member 6)
- SLC30A7 (solute carrier family 30 member 7)
- SLC33A1 (solute carrier family 33 member 1)
- SLC35A3 (solute carrier family 35 member A3)
- SLC35F5 (solute carrier family 35 member F5)
- SLC60A2 (solute carrier family 60 member 2)
- SNX13 (sorting nexin 13)
- SNX14 (sorting nexin 14)
- SPPL2A (signal peptide peptidase like 2A)
- SSR1 (signal sequence receptor subunit 1)
- SSR3 (signal sequence receptor subunit 3)
- TBC1D8B (TBC1 domain family member 8B)
- THAP5 (THAP domain containing 5)
- THAP6 (THAP domain containing 6)
- TM2D1 (TM2 domain containing 1)
- TM9SF3 (transmembrane 9 superfamily member 3)
- TMED10 (transmembrane p24 trafficking protein 10)
- TMED5 (transmembrane p24 trafficking protein 5)
- TMED7 (transmembrane p24 trafficking protein 7)
- TMEM106B (transmembrane protein 106B)
- TMEM161B (transmembrane protein 161B)
- TMEM184C (transmembrane protein 184C)
- TMEM192 (transmembrane protein 192)
- TMEM33 (transmembrane protein 33)
- TMEM39A (transmembrane protein 39A)
- TMEM41B (transmembrane protein 41B)
- TMEM68 (transmembrane protein 68)
- TMF1 (TATA element modulatory factor 1)
- TOR1AIP2 (torsin 1A interacting protein 2)
- TRIP11 (thyroid hormone receptor interactor 11)
- TRPM7 (transient receptor potential cation channel subfamily M member 7)
- TVP23B (trans-golgi network vesicle protein 23 homolog B)
- UBA6 (ubiquitin like modifier activating enzyme 6)
- UEVLD (UEV and lactate/malate dehyrogenase domains)
- UFL1 (UFM1 specific ligase 1)
- USP8 (ubiquitin specific peptidase 8)
- YIPF4 (Yip1 domain family member 4)
- YIPF6 (Yip1 domain family member 6)
- ZNF451 (zinc finger protein 451)
- ZNF562 (zinc finger protein 562)
- ZZZ3 (zinc finger ZZ-type containing 3)

Gene set: Congenital cataract-hearing loss-severe developmental delay syndrome ORPHA:300313
